SMAD binding (GO:0046332)
Rattus norvegicus, miEAA, GO Annotations indirect mature

microRNAs (16):
- rno-let-7d-3p
- rno-miR-1-3p
- rno-miR-130a-3p
- rno-miR-146a-5p
- rno-miR-200a-3p
- rno-miR-21-5p
- rno-miR-290
- rno-miR-29a-3p
- rno-miR-29b-3p
- rno-miR-30a-5p
- rno-miR-30b-5p
- rno-miR-30c-5p
- rno-miR-30e-5p
- rno-miR-382-5p
- rno-miR-7a-5p
- rno-miR-7b
